protein localization to Golgi membrane
Homo sapiens, Gene Ontology annotations

A process in which a protein is transported to, or maintained in, a location within a Golgi membrane.

Identifier: GO:1903292
Synonyms: protein localisation in Golgi membrane; protein localisation to Golgi membrane; protein localization in Golgi membrane
Parent terms: is a protein localization to Golgi apparatus; is a protein localization to membrane
Aspect: biological process
Evidence codes: IBA biological aspect of ancestor; IDA direct assay; IEA electronic annotation; IGI genetic interaction; IMP mutant phenotype

Genes annotated directly (9):
- RAB6A (RAB6A, member RAS oncogene family): involved in, IMP (has input VPS13B) PMID:25492866; IBA
- RAB6B (RAB6B, member RAS oncogene family): involved in, IDA (has input VPS13B) PMID:25492866; IBA
- RAB6C (RAB6C, member RAS oncogene family): involved in, IBA
- ARL5C (ARF like GTPase 5C): involved in, IBA; IEA
- ARF1 (ARF GTPase 1): involved in, IDA (part of glycolipid transport) PMID:17687330
- RAB6D (RAB6D, member RAS oncogene family): involved in, IBA
- RAB41 (RAB41, member RAS oncogene family): involved in, IBA
- ARL5A (ARF like GTPase 5A): involved in, IGI with ARL5B PMID:25795912; IBA; IEA
- ARL5B (ARF like GTPase 5B): involved in, IMP PMID:25795912; IBA; IEA
